# GATAD2A

Organism: Homo sapiens
Source: Harmonizome dataset Pathway Commons Protein-Protein Interactions
Set type: interacting protein
Association: protein-protein associations from low-throughput or high-throughput protein-protein interaction data
Measurement: association by data aggregation

GATA zinc finger domain containing 2A.  (NCBI Entrez Gene Database, 54815)

Genes (1112):
ABCF1, ABCF3, ABL1, ACADM, ACIN1, ACOT8, ACTB, ACTL6A, ACTR1A, ACTR2, ADH5, ADNP, ADRM1, AFG2A, AFG2B, AGK, AHNAK, AKAP8, AKAP8L, ALG1, ALYREF, ANAPC1, ANAPC10, ANAPC2, ANAPC7,
ANLN, ANXA11, ANXA2, ANXA7, AP1B1, AP1G1, AP3B1, APBB1IP, API5, APPL1, AQR, ARAP1, ARCN1, ARF4, ARF5, ARFGEF2, ARFIP1, ARGLU1, ARHGEF1, ARHGEF2, ARID1A, ARID4A, ARID4B, ARID5B, ARL1,
ARL8B, ASF1A, ASH2L, ASPH, ATM, ATP1A1, ATP2A2, ATP5F1A, ATP5F1C, ATP5MF, ATP5MK, ATP5PO, ATR, ATRX, ATXN10, AURKA, AURKB, BABAM1, BACH1, BAG2, BAZ1A, BBX, BCAS2, BCL11A, BCL11B,
BCL7C, BCLAF1, BEND3, BET1, BID, BLM, BRD2, BRD4, BRD7, BRD8, BRIX1, BRMS1, BRMS1L, BSG, BTAF1, BUB1, BUB1B, BUB3, BZW1, BZW2, C1orf35, CAD, CAMSAP3, CAND1, CANX,
CAPG, CAPZA1, CARD10, CCDC59, CCDC85C, CCNB1, CCNT1, CCT2, CCT3, CCT4, CCT5, CCT6A, CCT7, CCT8, CDC16, CDC20, CDC23, CDC27, CDC42, CDC42EP1, CDC5L, CDC73, CDIPT, CDK1, CDK12,
CDK2, CDK2AP1, CDK2AP2, CDK3, CDK9, CDKN2AIP, CDYL, CELF2, CEP55, CEPT1, CFL1, CHAF1A, CHD1L, CHD3, CHD4, CHD7, CHD8, CHEK1, CHERP, CKAP5, CLASP1, CLINT1, CLN6, CLP1, CLPP,
CLPX, CNOT1, CNOT10, CNOT12, CNOT3, COA5, COL1A1, COPA, COPB1, COPB2, COPG1, COPG2, COPS3, COPS5, COPS6, COX5B, COXFA4, CPNE3, CPSF1, CPSF2, CPSF3, CPSF4, CPSF6, CPSF7, CSE1L,
CSK, CSNK2A1, CSNK2B, CSTF3, CTBP1, CTNNA1, CTNND1, CTPS1, CTTN, CUL1, CUL2, CWC15, CYB5R3, DARS1, DAZAP1, DCTN1, DCTN2, DDB1, DDOST, DDX1, DDX17, DDX19A, DDX19B, DDX21, DDX23,
DDX39A, DDX39B, DDX3X, DDX41, DDX42, DDX46, DDX47, DDX5, DDX6, DEPDC7, DES, DHX15, DHX8, DHX9, DIAPH1, DIAPH3, DIDO1, DMAP1, DNAJA1, DNAJA2, DNAJA4, DNAJB1, DNAJB11, DNAJC13, DNAJC9,
DNM1L, DNM2, DNTTIP1, DOCK1, DOCK2, DOCK5, DOCK8, DPF2, DPM1, DRG1, DSP, DTYMK, DYNC1H1, DYNC1LI1, DYNC1LI2, DYNLL2, EBNA1BP2, ECPAS, ECT2, EDC4, EEF1A1, EEFSEC, EFTUD2, EHD1, EHD4,
EHMT1, EHMT2, EIF2B4, EIF2D, EIF2S1, EIF2S2, EIF2S3, EIF3B, EIF3E, EIF3G, EIF3H, EIF3I, EIF3L, EIF4A1, EIF4A2, EIF4A3, EIF4G2, EIF5B, ELAVL1, ELF2, ELOC, ELP1, EMD, EMSY, ENAH,
EPB41L3, EPPK1, EPRS1, EPS8L2, ERAL1, ERCC1, ERCC6L, ERP44, ESD, ESS2, ESYT2, ETF1, ETV6, EWSR1, EXOC1, EXOC2, EXOC3, EXOC4, EXOC5, EXOC7, EXOSC10, EXOSC6, FAF1, FAF2, FANCD2,
FANCI, FAR1, FASN, FEN1, FERMT1, FHOD1, FIP1L1, FIS1, FKBP8, FLYWCH1, FOXK1, FOXK2, FUBP1, FUS, FYTTD1, G3BP2, GANAB, GAPDH, GATAD1, GATAD2B, GCDH, GCN1, GEMIN4, GEMIN6, GFAP,
GIPC1, GLUD1, GMPS, GNA14, GNAS, GNB3, GNL3L, GOLGB1, GPS2, GSDME, GSE1, GSPT1, GSTP1, GTF2I, GTF3C1, GTF3C2, GTF3C3, GTF3C4, GTF3C5, GTF3C6, GTPBP1, GTPBP4, GTSE1, GULP1, H1-3,
H2AC1, H2AC12, H2AC13, H2AC14, H2AC19, H2AC20, H2AC21, H2AC25, H2AC4, H2AC6, H2AC7, H2BC1, H2BC11, H2BC12, H2BC13, H2BC14, H2BC15, H2BC17, H2BC18, H2BC21, H2BC26, H2BC3, H2BC5, H2BC7, H2BC9,
H3C15, H3C2, H4C6, HACD3, HADHA, HAUS7, HAX1, HBS1L, HDAC1, HDAC2, HDIP1, HDLBP, HEATR1, HELLS, HEY1, HIC2, HIGD1A, HIKESHI, HIP1R, HIRA, HLTF, HMG20A, HMG20B, HMGB1, HMMR,
HNRNPA0, HNRNPA1, HNRNPA2B1, HNRNPA3, HNRNPAB, HNRNPC, HNRNPD, HNRNPF, HNRNPH1, HNRNPK, HNRNPM, HNRNPR, HNRNPU, HOXA9, HOXB9, HOXC8, HOXC9, HSD17B12, HSP90AA1, HSP90AB1, HSP90B1, HSPA12A, HSPA4, HSPA4L, HSPA5,
HSPA6, HSPA8, HSPB1, HSPBP1, HSPD1, HSPH1, HTATSF1, HUWE1, HYOU1, IARS1, IDH2, IER3IP1, IFIH1, IK, IKZF1, IKZF2, ILF2, ILF3, ILK, IMMT, IMPDH2, ING1, ING2, INTS1, INTS12,
INTS13, INTS3, INTS6, INTS8, IPO5, IPO7, IPO9, IQGAP1, IRS4, ITPK1, KANSL1, KAT2B, KDELR2, KDM1A, KDM5A, KHDRBS1, KIF11, KIF21A, KIF27, KIF2C, KIF4A, KIFBP, KLF16, KMT2D, KNL1,
KPNA1, KPNA2, KPNA3, KPNA4, KPNA6, KPNB1, KTI12, LAGE3, LARS1, LAS1L, LDHB, LDLRAP1, LENG1, LENG9, LETM1, LIMS1, LMNA, LMO7, LRRC1, LRRC40, LRRC47, LRWD1, LSM14A, LSM2, LUC7L2,
LYPLAL1, LZTR1, MACF1, MAD1L1, MAD2L1, MAGED1, MAGED2, MAGEE2, MAIP1, MAP2K2, MAP2K3, MAP2K4, MAP2K7, MAP7, MAP7D2, MARCKS, MARK2, MARS1, MAT2A, MATR3, MAZ, MBD2, MBD3, MDN1, MED12,
MED12L, MED16, MED30, MED4, MED8, MELK, METTL13, MGME1, MICOS13, MIDEAS, MIER1, MIER2, MIER3, MKI67, MLF2, MLH1, MLKL, MORF4L1, MORF4L2, MPP2, MRE11, MSANTD4, MSH2, MSH6, MSX1,
MTA1, MTA2, MTA3, MTHFD2, MTREX, MVP, MYBBP1A, MYH10, MYH9, MYL12A, MYL6, MYO15B, MZT2B, NACA, NACC1, NARS1, NAT10, NBN, NCAPD2, NCAPG, NCAPH, NCOR1, NCOR2, NDC80, NDUFA8,
NEFM, NELFB, NELFCD, NF1, NFIC, NFKB2, NIBAN2, NIPBL, NOLC1, NONO, NPM1, NR2C2, NR2F2, NR2F6, NRF1, NRG1, NSF, NSUN5, NUCLEOLIN, NUDC, NUDT21, NUF2, NUP107, NUP153, NUP155,
NUP205, NUP37, NUP50, NUP93, OLA1, ORC2, ORC3, OSBPL8, OSGEP, OXSR1, PABPC1, PABPN1, PAK1, PAK4, PARP1, PARP4, PARVA, PARVB, PAXIP1, PBRM1, PCBP1, PCBP2, PCF11, PCNT, PDCD6,
PDCD6IP, PDCD7, PDLIM7, PELO, PELP1, PFDN2, PFDN5, PFDN6, PFKM, PFKP, PGRMC1, PHB1, PHB2, PHF12, PHF21A, PHGDH, PI4KA, PICALM, PIK3R4, PKN2, PKP3, PLEC, PLK1, PLRG1, PLS3,
PNN, POGZ, POLD1, POLDIP2, POLE, POLR1C, POLR2A, POLR2E, POLR2H, POLR3D, POLR3E, PPFIA1, PPIL1, PPM1D, PPP1CA, PPP2CA, PPP2R1A, PPP2R1B, PPP2R5C, PPP2R5E, PPP6C, PPP6R3, PRC1, PRCC, PRKAG1,
PRKDC, PRMT1, PRP4K, PRPF19, PRPF3, PRPF31, PRPF40A, PRPF6, PRPF8, PSMC1, PSMC2, PSMC3, PSMC4, PSMC5, PSMC6, PSMD1, PSMD11, PSMD12, PSMD13, PSMD2, PSMD3, PSTPIP2, PTBP1, PTBP2, PTBP3,
PUF60, PUM1, PUM2, PURA, PWP1, PWWP2A, RAB10, RAB1A, RAB1B, RAB23, RAB7A, RAB8B, RABAC1, RAC3, RACGAP1, RAD18, RAD21, RAD50, RAE1, RALY, RAN, RANBP2, RANGAP1, RARS1, RAVER1,
RB1, RBBP4, RBBP5, RBBP7, RBFOX2, RBM10, RBM14, RBM15, RBM17, RBM39, RBM4, RBM45, RBM7, RBMX, RCBTB1, RCN2, RCOR1, RCOR2, RCOR3, RER1, RERE, RFC2, RFC3, RFC4, RFC5,
RFX1, RFX5, RHBDD2, RIF1, RING1, RIOK1, RNF130, RNF17, RNF2, RNF32-DT, RNPC3, ROCK2, RPL11, RPL12, RPL13, RPL18, RPL19, RPL21, RPL22, RPL23, RPL23A, RPL24, RPL29, RPL3, RPL30,
RPL31, RPL35A, RPL36, RPL38, RPL4, RPL5, RPL6, RPL7, RPL7A, RPL8, RPLP0, RPLP1, RPN1, RPN2, RPRD1A, RPS10, RPS11, RPS13, RPS14, RPS18, RPS19, RPS19BP1, RPS25, RPS27, RPS28,
RPS3, RPS4X, RPS6KA4, RPS6KB2, RPS7, RREB1, RTCB, RUVBL1, RUVBL2, RXRB, S100A11, SACK1D, SAP130, SAP30, SAP30L, SART1, SCAF8, SCO2, SCRIB, SCYL2, SDF2L1, SDF4, SDHA, SEC16A, SEC22B,
SEC23A, SEC23B, SEC24B, SEC24C, SEC31B, SEC61A1, SEC61B, SEH1L, SENP3, SEPTIN7, SEPTIN9, SERPINE1, SETX, SF3A1, SF3A2, SF3A3, SF3B1, SF3B2, SF3B3, SF3B4, SF3B5, SFI1, SFPQ, SHC1, SHOC2,
SHROOM3, SIN3A, SIN3B, SINHCAF, SKA3, SLC16A1, SLC1A5, SLC25A1, SLC25A10, SLC25A11, SLC25A12, SLC25A13, SLC25A19, SLC25A21, SLC25A22, SLC25A3, SLC25A33, SLC25A4, SLC25A6, SLC2A1, SLC39A7, SLC3A2, SLC7A5, SMARCA2, SMARCA5,
SMARCAD1, SMARCB1, SMARCC1, SMARCC2, SMARCD1, SMARCE1, SMC1A, SMC2, SMC3, SMC4, SMCHD1, SMN2, SNAP29, SNAPC4, SND1, SNRNP200, SNRNP35, SNRNP40, SNRNP70, SNRPA, SNRPA1, SNRPB2, SNRPD1, SNRPD3, SNRPE,
SNRPF, SNUPN, SNW1, SNX12, SNX2, SNX3, SOX2, SPEN, SPTAN1, SPTBN1, SPTLC1, SQSTM1, SREK1, SRI, SRP19, SRP54, SRP68, SRP72, SRPRB, SRRM1, SRRM2, SRSF1, SRSF11, SRSF2, SRSF3,
SRSF4, SRSF5, SRSF6, SRSF7, SSBP1, SSR1, SSR3, SSR4, SSRP1, SSUH2, STAB1, STAG1, STAG2, STAT1, STAT2, STAT3, STIP1, STK24, STT3A, STUB1, SUDS3, SUGT1, SUMO1, SUMO2, SUMO3,
SUPT16H, SUPV3L1, SYMPK, SYNCRIP, TAF12, TAF15, TAF1A, TAF1B, TAF1C, TAF1D, TAF5L, TAF9, TANC2, TAOK1, TARDBP, TARS2, TBL1XR1, TBP, TCP1, TECR, TERF2, TF, TFCP2, THAP1, THOC1,
THOC2, THRAP3, TIA1, TIAL1, TIMM13, TIMM23, TIMM44, TIMM50, TIMMDC1, TLN1, TLN2, TMED10, TMEM33, TMOD3, TMPO, TNFAIP2, TNPO1, TNPO2, TNRC18, TNRC6C, TOMM22, TOMM70, TOPBP1, TOX4, TP53,
TPR, TPX2, TRAFD1, TRAP1, TRERF1, TRIM21, TRIM28, TRIM33, TRIP11, TRIP12, TRIP13, TRMT1L, TRMT61A, TRRAP, TRUB1, TSG101, TTK, TUBA1A, TUBA1B, TUBA1C, TUBA3E, TUBA4A, TUBB, TUBB1, TUBB2B,
TUBB3, TUBB4A, TUBB4B, TUBB6, TUBG1, TUBGCP2, TUBGCP3, TUBGCP4, TUFM, TWF1, TXN, TXNDC5, U2AF1, U2AF2, U2SURP, UBA5, UBC, UBE2M, UBE2N, UBE2Q1, UBE2S, UBL4A, UBN1, UBTF, UCHL5,
UMPS, UNC45A, UPF1, UPF2, USO1, USP10, USP24, USP39, USP48, USP7, VASP, VAT1, VBP1, VCP, VDAC1, VIM, VPS33A, VPS33B, VPS36, VPS51, VRK1, WAPL, WDR18, WDR33, WDR41,
WDR48, WDR5, WDR6, WIZ, WRNIP1, XPO1, XPO5, XPO6, XPOT, XRCC6, XRN2, YBX3, YEATS4, YIPF1, YKT6, YLPM1, YTHDC2, YWHAE, YY1, ZBTB2, ZBTB7C, ZC3HC1, ZMAT5, ZMYM2, ZMYM3,
ZMYND8, ZNF217, ZNF326, ZNF512B, ZNF516, ZNF521, ZNF592, ZNF609, ZNF638, ZNF687, ZNF768, ZNF827

Link: http://www.ncbi.nlm.nih.gov/gene/54815
